# hsa-miR-326

Organism: Homo sapiens
Source: Harmonizome dataset TargetScan Predicted Conserved microRNA Targets
Set type: microRNA
Association: target gene-microRNA associations predicted using conserved miRNA seed sequences
Measurement: association by computational motif search

microRNA 326. microRNAs (miRNAs) are short (20-24 nt) non-coding RNAs that are involved in post-transcriptional regulation of gene expression in multicellular organisms by affecting both the stability and translation of mRNAs. miRNAs are transcribed by RNA polymerase II as part of capped and polyadenylated primary transcripts (pri-miRNAs) that can be either protein-coding or non-coding. The primary transcript is cleaved by the Drosha ribonuclease III enzyme to produce an approximately 70-nt stem-loop precursor miRNA (pre-miRNA), which is further cleaved by the cytoplasmic Dicer ribonuclease to generate the mature miRNA and antisense miRNA star (miRNA*) products. The mature miRNA is incorporated into a RNA-induced silencing complex (RISC), which recognizes target mRNAs through imperfect base pairing with the miRNA and most commonly results in translational inhibition or destabilization of the target mRNA. The RefSeq represents the predicted microRNA stem-loop. [provided by RefSeq, Sep 2009] (NCBI Entrez Gene Database, 442900)

Genes (439):
PPP1R3F, PARVA, PALM, SLC5A3, HAVCR2, TSPAN14, RAP2A, RALGPS2, GAB1, DGCR6L, SRPRA, WDFY1, ZBTB12, DNM1L, ELK1, ELFN1, GRIPAP1, RIT1, DCAF10, NCAN, DGCR6, ALOX15B, GPCPD1, FUCA1, RNF182,
MEX3C, SEC14L1, ABCC1, TOMM34, KLF1, FSCN1, OTP, ST3GAL3, RGL3, SLC4A3, WDR91, SEPTIN4, ACRBP, ATP6V1G2, HSD11B1, SH3BP4, CDC20B, UCP3, PPP4R1, ZNF3, P2RX4, RASSF1, CD300LG, NHLRC1, ALAD,
ZNF322, CTNS, EMILIN3, CASKIN1, ZC2HC1A, FNDC3A, NECTIN2, PAX8, KCNIP2, RAB3IP, SLC2A1, UBXN10, OXSR1, VPS39, SLC5A9, SYT9, DNAJB12, CORO2B, CDH22, EEF2K, ZSCAN22, TNFSF14, LDOC1, PDK2, SIRPA,
RCOR1, CAPN12, GLOD5, BHLHE40, PPP2R5B, STK11, TLN1, ITGB8, CD247, FGD3, P2RY2, VAMP2, MEST, SLC35A4, SUCNR1, PPME1, CSRNP1, PIP4K2C, TCF4, NRGN, EML2, MIEF1, CHRM1, SCN2B, CLU,
CHL1, UROC1, ITGA5, RTL8A, KLHL14, BCL2L2, SLC19A2, NLK, ZCCHC14, PHOX2A, PABPC1L2A, FZD5, DRD2, SYS1, H6PD, GOLGA7B, PABPC1L2B, PLEC, RTL8B, TNFRSF19, ZNF609, ANKRD13B, KIF17, EBF1, YBX2,
FCGR3A, CDH3, EPHB3, HNRNPA2B1, KCNQ4, EGR4, FRAS1, CBLL1, METAP1, NKAIN1, RHOBTB2, KIAA0753, STRBP, SYNPO2L, GGT7, CNBP, PRR18, EFNA3, NGFR, CBFA2T3, SMAD3, LMNB2, BSDC1, FGF11, TFB1M,
GRPEL2, GRIN1, TNC, FGF1, CLCN6, ADAM33, PKIA, ELMO2, C15orf32, ELFN2, DDAH1, HTR7, ERC1, NONO, SPATA6L, FAF2, EMP2, CUEDC2, RALGAPB, TSPAN18, JAKMIP3, ZZEF1, PARP11, PANX1, HTR2C,
KRT80, NAV1, ARHGEF37, FBXO21, E2F2, C16orf54, GPR153, NTN1, FAM53C, ADAM19, SCNM1, TNFAIP8L2-SCNM1, LRRC20, VTI1A, KAT6A, AUP1, GPI, DYRK2, SLC25A34, COPS7B, FGF9, SLC7A14, WHRN, PRAF2, ABI2,
INAVA, AOPEP, CD34, SH3BGR, CLDN8, ODR4, TFAP2D, UVRAG, FANCE, SNX30, HYCC2, CRY2, CSNK1G1, TNK2, C5orf22, PTBP1, PDCD6IP, BLTP3A, RARG, RTL10, FBXL20, FZD4, CRHR1, PCDH1, PCNX1,
HDAC8, GADL1, EFNB1, KCNK10, HNRNPA1, POLR2J3, DTNB, AHCYL2, KIAA0513, LARP1, MYO1C, SDK2, LASP1, SEZ6, APBA1, TOR1AIP1, COPS7A, SH2B3, BMERB1, PFKFB4, PDE1B, NKX2-8, ANKFY1, RHBDL3, SAC3D1,
RASL10B, ZNF629, TMEM127, ZNF704, ARL8A, NECTIN4, LIN7C, EGR3, EPB41L1, UBE2O, DAGLA, ERG28, SH3PXD2A, ARID3B, CDX1, STMN3, LMX1B, SLC23A2, FBXO41, CEBPA, GPD2, TRABD2B, RPS6KA3, HELZ, CELSR3,
RFLNB, ZSWIM5, SEZ6L, EHMT2, ITSN1, TAL1, CBX6, MMAA, SLC38A2, SOS1, EIF4B, TREML2, LZTR1, FAM167B, ANAPC16, RAB11FIP1, DDT, ITPK1, DDI2, RBM47, COPS2, ZC3H10, KCNH1, PHF21A, TCHP,
MAPK1, RBBP4, GDAP2, ZMIZ1, SPRYD3, PATJ, SPRY2, NRAS, SPATS2L, KLHL6, SNHG28, PRICKLE2, ZBTB7C, PGCKA1, SLCO3A1, ESRRA, ZBTB44, KLF3, SLC27A4, PSKH1, MAP1A, SEMA3G, ZHX3, KDM5C, NPAS3,
ARCN1, CSNK2A1, SSTR1, ERBB4, ACVRL1, ELOF1, FGFR1, PELI3, CIC, SSH2, FBRS, CLMN, GLG1, ID1, RAB5B, CHRDL1, CRTAP, PADI1, KCNC4, KRAS, RBFOX2, ARSJ, DGKG, ATP8B2, ABTB3,
MMP24, IGF2BP1, TOMM40L, FBXL16, PLXNA1, POLR2F, RNF185, STX1B, PRSS23, ARFGEF3, TYSND1, RFWD3, ANKRD52, SESN2, LPIN2, BCL2L1, GLIS2, MTMR9, IGLON5, ST8SIA2, SNCB, TLE3, CACNA1E, SLC30A4, ANK1,
GABBR2, ADAMTS2, ZNF148, GRIK3, NKD1, SLC8A2, KHK, INO80D, SRGAP3, EMX1, PPARGC1B, CELF2, PTPN14, CNNM1, TOR1AIP2, SDC3, LPP, DLG3, NXF1, DLGAP2, SYT2, WBP1L, AMOTL1, UBE2G1, MARK2,
SYNGAP1, ADGRL1, TANC2, GDF11, TMEM63C, ASTN1, GDNF, PURB, SPRY3, CHST3, PHF24, XYLT1, MAVS, BTRC, WSCD1, DOLPP1, UNC13A, KCMF1, CPLX2, ZDHHC9, SOX12, FAIM2, CLCN4, DTX4, ABHD2,
SH3TC2, NALF2, SARM1, HNRNPUL2, STK35, ATP2B2, ZDHHC3, UTP25, HEYL, KSR2, STAMBP, TRAF3, BTBD3, ANKS6

Link: http://www.targetscan.org/cgi-bin/targetscan/vert_70/targetscan.cgi?mirg=hsa-miR-326
